Disease: Stunned Myocardium
Species: Homo sapiens
Database: DisGeNET, curated associations
UMLS: C0206145
Class: Disease or Syndrome

Associated genes (4):
- ATP2A2 (ATPase sarcoplasmic/endoplasmic reticulum Ca2+ transporting 2): score 0.30; CTD; 1 papers
- NOS2 (nitric oxide synthase 2): score 0.30; CTD; 1 papers
- PLN (phospholamban): score 0.30; CTD; 1 papers
- TNF (tumor necrosis factor): score 0.30; CTD; 1 papers
